# developmental and epileptic encephalopathy 86

Organism: Rattus norvegicus
Source: Rat Genome Database disease ontology annotations
Evidence codes: ISO sequence orthology

A developmental and epileptic encephalopathy characterized by severe and persistent seizures associated with EEG abnormalities beginning in the first few months of life, global developmental delay, severe motor deficits, dystonic movements, and dysmorphic facial features that has material basis in homozygous or compound heterozygous mutation in the DALRD2 gene on chromosome 3p21.31.

Genes annotated directly (1):
- Dalrd3 (DALR anticodon binding domain containing 3): ISO from OMIM; ISO from ClinVar PMID:25741868

Identifier: DOID:0112220
Synonyms: DEE86; early infantile epileptic encephalopathy 86; EIEE86
Parent terms: is a early infantile epileptic encephalopathy; is a autosomal recessive disease; is a developmental and epileptic encephalopathy
